Phenotype: mitotic G2 phase
Species: Danio rerio
Database: ZFIN single-gene phenotypes, by affected structure or process
Description: The cell cycle 'gap' phase which is the interval between the completion of DNA synthesis and the beginning of DNA segregation by mitosis.
Identifier: GO:0000085
Synonyms: G2 phase of mitotic cell cycle
Parent terms: is a G2 phase; part of mitotic interphase
Aspect: biological process

Genes whose perturbation gives this phenotype (1):
- stmn4 (stathmin-like 4): (increased duration) AB + MO2-stmn4 ZDB-PUB-161108-3
